cell-matrix adhesion mediator activity
Homo sapiens, Harmonizome dataset GO Molecular Function Annotations 2025

Link: http://amigo.geneontology.org/amigo/term/GO:0098634
Set type: molecular function
Association: gene-molecular function associations from curated gene annotations
Measurement: association by literature curation

Genes (9):
SVEP1 MADCAM1 EMILIN1 ITGA10 ITGA11 ITGA9 ITGA1 ITGA2 ITGB1
